Set: zfp36l2
Organism: Homo sapiens
Source: Harmonizome dataset GeneRIF Biological Term Annotations
Set type: biological term
Association: gene-biological term associations from literature-supported statements describing functions of genes
Measurement: association by literature curation
ZFP36 ring finger protein-like 2. This gene is a member of the TIS11 family of early response genes. Family members are induced by various agonists such as the phorbol ester TPA and the polypeptide mitogen EGF. The encoded protein contains a distinguishing putative zinc finger domain with a repeating cys-his motif. This putative nuclear transcription factor most likely functions in regulating the response to growth factors. [provided by RefSeq, Jul 2008] (NCBI Entrez Gene Database, 678)

Genes (3):
ZFP36 ZFP36L2 ZFP36L1
